nocturnal asthma
Mus musculus, Alliance of Genome Resources disease annotations

A chronic asthma that is characterized by significant decline in pulmonary function and increase of airway inflammation at night. During sleep, recumbent posture causes a reduction in the lung volumes, respiratory muscle tone, and lung compliance. The overnight physiological abnormalities include: increased airway inflammation and decreased steroid responsiveness, increased pulmonary capillary blood volume, functional differences in blood/air volume ratios and mechanical coupling of the parenchyma to the airways.

Identifier: DOID:0080826
Parent terms: is a chronic asthma
Evidence codes: IEA electronic annotation

Associated genes (2):
- Npsr1 (neuropeptide S receptor 1): implicated via orthology, IEA based on NPSR1 (Hsa)
- Rora (RAR-related orphan receptor alpha): implicated via orthology, IEA based on RORA (Hsa)
